# Agmatine biosynthesis

Organism: Homo sapiens
Source: Harmonizome dataset Reactome Pathways 2014
Set type: pathway

The chemical reactions and pathways resulting in the formation of agmatine ((4-aminobutyl)guanidine, NH2-CH2-CH2-CH2-CH2-NH-C(-NH2)(=NH)). Agmatine is the decarboxylation product of the amino acid arginine and is an intermediate in polyamine biosynthesis. It is synthesized in the brain, stored in synaptic vesicles, accumulated by uptake, released by membrane depolarization, and inactivated by agmatinase. (Gene Ontology, GO_0097055)

Genes (2):
AZIN2 AGMAT

Link: http://www.reactome.org/PathwayBrowser/#/R-HSA-351143
